abnormal cytokine level
Mus musculus, Mouse Genome Informatics, Mammalian Phenotype annotations of single-gene genotypes

deviation from the normal levels of any of the non-antibody proteins made by inflammatory leukocytes and some non-leukocytic cells that affect the behavior of other cells

Identifier: MP:0008713
Parent terms: is a abnormal immune serum protein physiology; is a abnormal intercellular signaling peptide or protein level
Child terms with annotated genes: abnormal chemokine level (74); abnormal interferon level (154); abnormal interleukin level (320); abnormal tumor necrosis factor level (181); abnormal circulating cytokine level (361); increased cytokine level (13); decreased cytokine level (9)
Further genes annotated only to more specific terms: 385

Genes whose perturbation gives this phenotype (87):
- Plat (plasminogen activator, tissue): Plat<tm1Mlg>/Plat<tm1Mlg> PMID:11891190
- Mapkapk2 (MAP kinase-activated protein kinase 2): Mapkapk2<tm1Mgl>/Mapkapk2<tm1Mgl> PMID:10559880
- Irak4 (interleukin-1 receptor-associated kinase 4): Irak4<tm1Yeh>/Irak4<tm1Yeh> PMID:11923871
- S1pr3 (sphingosine-1-phosphate receptor 3): S1pr3<tm1Jch>/S1pr3<tm1Jch> PMID:18305483
- Tlr3 (toll-like receptor 3): Tlr3<tm1Flv>/Tlr3<tm1Flv> PMID:16936008; Tlr3<tm1Flv>/Tlr3<tm1Flv> PMID:16517751
- Irf1 (interferon regulatory factor 1): Irf1<tm1Cwe>/Irf1<tm1Cwe> PMID:9379011; Irf1<tm1Cwe>/Irf1<tm1Cwe> PMID:12807824
- Relb (Relb proto-oncogene, NFKB subunit): Relb<tm1Brv>/Relb<tm1Brv> PMID:9164938
- Sftpd (surfactant associated protein D): Sftpd<tm1Jhf>/Sftpd<tm1Jhf> PMID:10801980
- Dusp22 (dual specificity phosphatase 22): Dusp22<tm1Tht>/Dusp22<tm1Tht> PMID:24714587
- Pilrb1 (paired immunoglobin-like type 2 receptor beta 1): Pilrb1<tm1Pgh>/Pilrb1<tm1Pgh> PMID:20065029
- Ifnar1 (interferon (alpha and beta) receptor 1): Ifnar1<tm1Agt>/Ifnar1<tm1Agt> PMID:26867177
- Il10ra (interleukin 10 receptor, alpha): Il10ra<tm1.2Jack>/Il10ra<tm1.2Jack> PMID:19941312
- Tbk1 (TANK-binding kinase 1): Tbk1<tm1.1Lex>/Tbk1<tm1.1Lex> PMID:20651301
- Ace2 (angiotensin converting enzyme 2): Ace2<tm1Pngr>/Y PMID:17499227
- Mug1 (murinoglobulin 1): Mug1<tm1Vln>/Mug1<tm1Vln> PMID:10487856
- Usp18 (ubiquitin specific peptidase 18): Usp18<tm1Dez>/Usp18<tm1Dez> PMID:24648452
- Il36a (interleukin 36A): Il36a<tm1Yiw>/Il36a<tm1Yiw> PMID:29794016
- Sgms1 (sphingomyelin synthase 1): Sgms1<tm1Jia>/Sgms1<tm1Jia> PMID:22580896
- F2r (coagulation factor II thrombin receptor): F2r<tm1Pago>/F2r<tm1Pago> PMID:18305483
- Il10 (interleukin 10): Il10<tm1Cgn>/Il10<tm1Cgn> PMID:8770874; Il10<tm1Cgn>/Il10<tm1Cgn> PMID:18650318
- Mir21a (microRNA 21a): Mir21a<tm1.1Mer>/Mir21a<tm1.1Mer> PMID:21849676
- Itgb2 (integrin beta 2): Itgb2<tm1Bay>/Itgb2<tm1Bay> PMID:14634077
- Ptger4 (prostaglandin E receptor 4 (subtype EP4)): Ptger4<tm1Bhk>/Ptger4<tm1Bhk> PMID:12208866
- Adora2b (adenosine A2b receptor): Adora2b<tm1Kra>/Adora2b<tm1Kra> PMID:16823489
- Uox (urate oxidase): Uox<em1Cli>/Uox<em1Cli> PMID:28729031
- Plaur (plasminogen activator, urokinase receptor): Plaur<tm1Mlg>/Plaur<tm1Mlg> PMID:11907112
- Ifih1 (interferon induced with helicase C domain 1): Ifih1<Rgsc422>/Ifih1<+> PMID:24530055
- Il36g (interleukin 36G): Il36g<tm1Lex>/Il36g<tm1Lex> PMID:28176791
- Flg (filaggrin): Flg<ft>/Flg<ft> PMID:23844115
- Tmem160 (transmembrane protein 160): Tmem160<em1.1Bros>/Tmem160<em1.1Bros> PMID:34936870
- Ahr (aryl-hydrocarbon receptor): Ahr<tm1Bra>/Ahr<tm1Bra> PMID:17322371
- Siglece (sialic acid binding Ig-like lectin E): Siglece<tm1.1(SIGLEC16)Avrk>/Siglece<tm1.1(SIGLEC16)Avrk> PMID:28100677
- Socs1 (suppressor of cytokine signaling 1): Socs1<tm1Jni>/Socs1<+> PMID:15197228
- Gkn2 (gastrokine 2): Gkn2<tm1.1(KOMP)Vlcg>/Gkn2<tm1.1(KOMP)Vlcg> PMID:26974160
- Ido1 (indoleamine 2,3-dioxygenase 1): Ido1<tm1Alm>/Ido1<tm1Alm> PMID:21189261
- Zdhhc2 (zinc finger, DHHC domain containing 2): Zdhhc2<em1Eko>/Zdhhc2<em1Eko> PMID:33488612
- Itln1 (intelectin 1 (galactofuranose binding)): Itln1<em1Cya>/Itln1<em1Cya> PMID:29619269
- Il18 (interleukin 18): Il18<tm1Khe>/Il18<tm1Khe> PMID:18573894
- Mep1a (meprin 1 alpha): Mep1a<tm1Bond>/Mep1a<tm1Bond> PMID:18971209
- Serpina6 (serine (or cysteine) peptidase inhibitor, clade A, member 6): Serpina6<tm1Tew>/Serpina6<tm1Tew> PMID:16980625
- Fcer1g (Fc receptor, IgE, high affinity I, gamma polypeptide): Fcer1g<tm1Tks>/Fcer1g<tm1Tks> PMID:27887882
- Pla2g4a (phospholipase A2, group IVA (cytosolic, calcium-dependent)): Pla2g4a<tm1Tksh>/Pla2g4a<tm1Tksh> PMID:16172261
- Clec4b1 (C-type lectin domain family 4, member b1): Clec4b1<em#Tsak>/Clec4b1<em#Tsak> PMID:27887882
- Fhip2b (FHF complex subunit HOOK interacting protein 2B): Fhip2b<em1Wwan>/Fhip2b<em1Wwan> PMID:31862898
- Runx3 (runt related transcription factor 3): Runx3<tm1Yg>/Runx3<tm1Yg> PMID:15514019
- Cav1 (caveolin 1, caveolae protein): Cav1<tm1Mls>/Cav1<tm1Mls> PMID:16982844
- Tgif1 (TGFB-induced factor homeobox 1): Tgif1<tm1.1Caw>/Tgif1<tm1.1Caw> PMID:23459932
- Wfdc2 (WAP four-disulfide core domain 2): Wfdc2<tm1.1Ohbo>/Wfdc2<tm1.1Ohbo> PMID:31562139
- Tlr4 (toll-like receptor 4): Tlr4<Lps-d>/Tlr4<Lps-d> PMID:15731076
- Il17b (interleukin 17B): Il17b<em1Cya>/Il17b<em1Cya> PMID:36814913
- Mcam (melanoma cell adhesion molecule): Mcam<tm1Lex>/Mcam<tm1Lex> PMID:23256918
- Ffar2 (free fatty acid receptor 2): Ffar2<tm2Lex>/Ffar2<tm2Lex> PMID:19917676
- Tnf (tumor necrosis factor): Tnf<tm1Jods>/Tnf<tm1Jods> PMID:12471141
- Gnai2 (G protein subunit alpha i2): Gnai2<tm1Lbi>/Gnai2<tm1Lbi> PMID:17242370
- Qprt (quinolinate phosphoribosyltransferase): Qprt<Gt(OST337946)Lex>/Qprt<Gt(OST337946)Lex> PMID:30478397
- Cebpd (CCAAT/enhancer binding protein delta): Cebpd<tm1Pfj>/Cebpd<tm1Pfj> PMID:23177475
- Raph1 (Ras association (RalGDS/AF-6) and pleckstrin homology domains 1): Raph1<tm1.2Fbg>/Raph1<tm1.2Fbg> PMID:27045955
- Dgkz (diacylglycerol kinase zeta): Dgkz<tm1Gak>/Dgkz<tm1Gak> PMID:31801815
- Tbx21 (T-box 21): Tbx21<tm1Glm>/Tbx21<tm1Glm> PMID:11786643; Tbx21<tm1Glm>/Tbx21<+> PMID:11786644; Tbx21<tm1Glm>/Tbx21<tm1Glm> PMID:16200068
- Mir139 (microRNA 139): Mir139<em1Jwli>/Mir139<em1Jwli> PMID:26859226
- Aire (autoimmune regulator): Aire<tm1Ptsn>/Aire<tm1Ptsn> PMID:21182094
- Sirt7 (sirtuin 7): Sirt7<tm1Evbo>/Sirt7<tm1Evbo> PMID:18239138
- Ccr5 (C-C motif chemokine receptor 5): Ccr5<tm1Kuz>/Ccr5<tm1Kuz> PMID:10843684
- Cd47 (CD47 antigen (Rh-related antigen, integrin-associated signal transducer)): Cd47<tm1Fpl>/Cd47<tm1Fpl> PMID:18453616
- Ifng (interferon gamma): Ifng<tm1Ts>/Ifng<tm1Ts> PMID:16200068; Ifng<tm1.1Hayg>/Ifng<tm1.1Hayg> PMID:25342713
- Sphk1 (sphingosine kinase 1): Sphk1<tm1Rlp>/Sphk1<tm1Rlp> PMID:18305483
- Myd88 (myeloid differentiation primary response gene 88): Myd88<tm1Aki>/Myd88<tm1Aki> PMID:21760953
- Nlrp12 (NLR family, pyrin domain containing 12): Nlrp12<tm1Tdk>/Nlrp12<tm1Tdk> PMID:22094258
- Hif1a (hypoxia inducible factor 1, alpha subunit): Hif1a<tm1Kats>/Hif1a<tm1Kats> PMID:17015677
- Lilrb4a (leukocyte immunoglobulin-like receptor, subfamily B, member 4A): Lilrb4a<tm1Eol>/Lilrb4a<tm1Eol> PMID:17761953
- Ppt1 (palmitoyl-protein thioesterase 1): Ppt1<tm1Hof>/Ppt1<tm1Hof> PMID:22031903
- Sftpa1 (surfactant associated protein A1): Sftpa1<tm1Haw>/Sftpa1<tm1Haw> PMID:11867335
- Cd200 (CD200 molecule): Cd200<tm1Jods>/Cd200<tm1Jods> PMID:15611236
- Plau (plasminogen activator, urokinase): Plau<tm1Mlg>/Plau<tm1Mlg> PMID:11891190
- Sirt3 (sirtuin 3): Sirt3<tm1.1Fwa>/Sirt3<tm1.1Fwa> PMID:21856199
- Mmp19 (matrix metallopeptidase 19): Mmp19<tm1Rase>/Mmp19<tm1Rase> PMID:18523579
- Pzp2 (PZP alpha-2-macroglobulin like 2): Pzp<tm1Vln>/Pzp<tm1Vln> PMID:10487856
- Fam3d (FAM3 metabolism regulating signaling molecule D): Fam3d<em1Wko>/Fam3d<em1Wko> PMID:33219235
- Klk6 (kallikrein related-peptidase 6): Klk6<tm1Gsot>/Klk6<tm1Gsot> PMID:30137206
- Mxra8 (matrix-remodelling associated 8): Mxra8<em1Diam>/Mxra8<em1Diam> PMID:31484075
- Btnl2 (butyrophilin-like 2): Btnl2<em1Wche>/Btnl2<em1Wche> PMID:35017553
- Olfm4 (olfactomedin 4): Olfm4<tm1Gpro>/Olfm4<tm1Gpro> PMID:20534456
- Card9 (caspase recruitment domain family, member 9): Card9<tm1Xlin>/Card9<tm1Xlin> PMID:17187069
- Ticam1 (TIR domain containing adaptor molecule 1): Ticam1<tm1Aki>/Ticam1<tm1Aki> PMID:21760953; Ticam1<tm1Aki>/Ticam1<tm1Aki> PMID:21239721; Ticam1<tm1Aki>/Ticam1<tm1Aki> PMID:17312165
- Cd14 (CD14 antigen): Cd14<tm1Frm>/Cd14<tm1Frm> PMID:15731076
- Sting1 (stimulator of interferon response cGAMP interactor 1): Sting1<em1Jmin>/Sting1<+> PMID:28951494
- Nod2 (nucleotide-binding oligomerization domain containing 2): Nod2<tm1Mka>/Nod2<tm1Mka> PMID:15692052; Nod2<tm1Jhgt>/Nod2<tm1Jhgt> PMID:17565376
